Gene set: GSK3A
Species: Homo sapiens
Database: Harmonizome dataset PhosphoSitePlus Substrates of Kinases
Description: glycogen synthase kinase 3 alpha. This gene encodes a multifunctional Ser/Thr protein kinase that is implicated in the control of several regulatory proteins including glycogen synthase, and transcription factors, such as JUN. It also plays a role in the WNT and PI3K signaling pathways, as well as regulates the production of beta-amyloid peptides associated with Alzheimer's disease. [provided by RefSeq, Oct 2011] (NCBI Entrez Gene Database, 2931)
Link: http://www.ncbi.nlm.nih.gov/gene/2931
Set type: kinase
Association: substrate-kinase associations from low-throughput or high-throughput phosphoproteomics data
Measurement: association by data aggregation

Genes (28):
AKT1, ANKRD28, ARHGAP31, BCL2L1, BCL3, CCND1, CCNE1, CEBPA, CEBPB, CTNNB1, CTPS1, DPYSL2, GSK3A, IRS2, LRP6, MAP3K11, MAPT, MITF, MYC, NDRG1, NEUROG2, NIFK, PKD2, PXN, RICTOR,
STMN3, TBX21, USF1
